Organism: Homo sapiens
Source: Enrichr library Rare Diseases AutoRIF Gene Lists
Set type: genes associated with a disease
Resource: https://amp.pharm.mssm.edu/geneshot/

Genes (105):
- AICDA (activation induced cytidine deaminase)
- ARHGEF1 (Rho guanine nucleotide exchange factor 1)
- ATM (ATM serine/threonine kinase)
- BAD (BCL2 associated agonist of cell death)
- BAX (BCL2 associated X, apoptosis regulator)
- BCL2 (BCL2 apoptosis regulator)
- BCL2L1 (BCL2 like 1)
- BCL2L11 (BCL2 like 11)
- BCL6 (BCL6 transcription repressor)
- BCR (BCR activator of RhoGEF and GTPase)
- BIRC3 (baculoviral IAP repeat containing 3)
- BRAF (B-Raf proto-oncogene, serine/threonine kinase)
- BTK (Bruton tyrosine kinase)
- CARS1 (cysteinyl-tRNA synthetase 1)
- CASP3 (caspase 3)
- CASP8 (caspase 8)
- CCL3 (C-C motif chemokine ligand 3)
- CCL4 (C-C motif chemokine ligand 4)
- CCND1 (cyclin D1)
- CCR7 (C-C motif chemokine receptor 7)
- CD14 (CD14 molecule)
- CD19 (CD19 molecule)
- CD200 (CD200 molecule)
- CD22 (CD22 molecule)
- CD27 (CD27 molecule)
- CD28 (CD28 molecule)
- CD34 (CD34 molecule)
- CD37 (CD37 molecule)
- CD38 (CD38 molecule)
- CD4 (CD4 molecule)
- CD40 (CD40 molecule)
- CD44 (CD44 molecule (IN blood group))
- CD5 (CD5 molecule)
- CD52 (CD52 molecule)
- CD69 (CD69 molecule)
- CD79A (CD79a molecule)
- CD79B (CD79b molecule)
- CD80 (CD80 molecule)
- CD86 (CD86 molecule)
- CDKN1A (cyclin dependent kinase inhibitor 1A)
- CDKN2A (cyclin dependent kinase inhibitor 2A)
- CIT (citron rho-interacting serine/threonine kinase)
- CSK (C-terminal Src kinase)
- CXCL12 (C-X-C motif chemokine ligand 12)
- CXCL13 (C-X-C motif chemokine ligand 13)
- CXCR4 (C-X-C motif chemokine receptor 4)
- EFS (embryonal Fyn-associated substrate)
- FAS (Fas cell surface death receptor)
- FOXP3 (forkhead box P3)
- HLA-A (major histocompatibility complex, class I, A)
- HP (haptoglobin)
- IGHV1-69 (immunoglobulin heavy variable 1-69)
- IGHV3-21 (immunoglobulin heavy variable 3-21)
- IGHV4-34 (immunoglobulin heavy variable 4-34)
- IL10 (interleukin 10)
- IL2 (interleukin 2)
- IL21 (interleukin 21)
- IL4 (interleukin 4)
- IL6 (interleukin 6)
- IRF4 (interferon regulatory factor 4)
- ITGA4 (integrin subunit alpha 4)
- JAK2 (Janus kinase 2)
- KIT (KIT proto-oncogene, receptor tyrosine kinase)
- LEF1 (lymphoid enhancer binding factor 1)
- LPL (lipoprotein lipase)
- LYN (LYN proto-oncogene, Src family tyrosine kinase)
- MCC (MCC regulator of Wnt signaling pathway)
- MCL1 (MCL1 apoptosis regulator, BCL2 family member)
- MDM2 (MDM2 proto-oncogene)
- MKI67 (marker of proliferation Ki-67)
- MSC (musculin)
- MTOR (mechanistic target of rapamycin kinase)
- MYC (MYC proto-oncogene, bHLH transcription factor)
- MYD88 (MYD88 innate immune signal transduction adaptor)
- NODAL (nodal growth differentiation factor)
- NOTCH1 (notch receptor 1)
- NOTCH2 (notch receptor 2)
- PAX5 (paired box 5)
- PDCD1 (programmed cell death 1)
- PI3 (peptidase inhibitor 3)
- PIK3CB (phosphatidylinositol-4,5-bisphosphate 3-kinase catalytic subunit beta)
- PIK3CD (phosphatidylinositol-4,5-bisphosphate 3-kinase catalytic subunit delta)
- PMAIP1 (phorbol-12-myristate-13-acetate-induced protein 1)
- PML (PML nuclear body scaffold)
- PTEN (phosphatase and tensin homolog)
- RB1 (RB transcriptional corepressor 1)
- REL (REL proto-oncogene, NF-kB subunit)
- RELA (RELA proto-oncogene, NF-kB subunit)
- RHO (rhodopsin)
- ROR1 (ROR family WNT receptor 1)
- SCT (secretin)
- SF3B1 (splicing factor 3b subunit 1)
- SRC (SRC proto-oncogene, non-receptor tyrosine kinase)
- STAT3 (signal transducer and activator of transcription 3)
- SYK (spleen associated tyrosine kinase)
- TCL1A (TCL1 family AKT coactivator A)
- TERT (telomerase reverse transcriptase)
- TG (thyroglobulin)
- TLE5 (TLE family member 5, transcriptional modulator)
- TLR9 (toll like receptor 9)
- TNF (tumor necrosis factor)
- TNFSF13B (TNF superfamily member 13b)
- TP53 (tumor protein p53)
- XIAP (X-linked inhibitor of apoptosis)
- ZAP70 (zeta chain of T cell receptor associated protein kinase 70)

Gene list: Chronic lymphocytic leukemia
